# cerebellar ataxia type 42

Organism: Drosophila melanogaster
Source: Alliance of Genome Resources disease annotations
Evidence codes: IEA electronic annotation

An autosomal dominant cerebellar ataxia characterized by gait instability, dysarthria, nystagmus, and saccadic pursuits with variable age of onset and severity and slow progression that has material basis in heterozygous mutation of the CACNA1G gene on chromosome 17q21.

Associated genes (1):
- Ca-alpha1T (Ca[2+]-channel protein alpha[[1]] subunit T): implicated via orthology, IEA based on CACNA1G (Hsa), Cacna1g (Mmu)

Identifier: DOID:0111742
Synonyms: CACNA1G-RELATED DISORDERS; SCA42; spinocerebellar ataxia 42; SPINOCEREBELLAR ATAXIA TYPE 42
Parent terms: is a autosomal dominant cerebellar ataxia
